Organism: Homo sapiens
Source: miEAA, miRTarBase mature

microRNAs (2):
hsa-miR-155-5p, hsa-miR-320a-3p

microRNA set: ABHD16A
